Structure: cyst cell of ovary
Species: Drosophila melanogaster
Database: Alliance of Genome Resources curated wild-type expression
Description: Female germline cell born during one of four rapid rounds of cell division following the birth of a cystoblast from a female germline stem cell until the point where one of the resulting 16 cells (the presumptive oocyte) enters meiosis. Cyst cells are interconnected by ring canals, resulting from incomplete cytokinesis during cell division. The oocyte develops from one of the two cyst cells that have connections to four other cyst cells, the other 15 cyst cells differentiate into nurse cells.
Identifier: FBbt:00004877
Synonyms: cystocyte; germarial cystocyte
Parent terms: is a female germline cell; part of female germline cyst
Child terms with annotated genes: cyst cell of female germline 16-cell cyst (4)

Genes expressed here (12):
- loco (locomotion defects): (oogenesis stage S2, RNA in situ) PMID:11731228; (oogenesis stage S5, RNA in situ) PMID:11731228; 4 more
- Adh (Alcohol dehydrogenase): (adult stage, protein expression) PMID:1617695; (oogenesis, protein expression) PMID:1617695
- mei-P26 (meiotic P26): (oogenesis, immunohistochemistry) PMID:18528333
- TER94 (Transitional endoplasmic reticulum 94): (oogenesis, protein expression) PMID:10564274; (adult stage, protein expression) PMID:10564274; 2 more
- mxt (mextli): (oogenesis, immunohistochemistry) PMID:23716590
- shu (shutdown): (adult stage, immunohistochemistry) PMID:10978289; (oogenesis, immunohistochemistry) PMID:10978289
- BicD (Bicaudal D): (adult stage, immunohistochemistry) PMID:1959135; (oogenesis, immunohistochemistry) PMID:1959135
- orb (oo18 RNA-binding protein): (oogenesis, immunohistochemistry) PMID:18528333
- bgcn (benign gonial cell neoplasm): (oogenesis, northern) PMID:10924476; (adult stage, northern) PMID:10924476
- enc (encore): (oogenesis, immunohistochemistry) PMID:11044391; (adult stage, immunohistochemistry) PMID:11044391
- otu (ovarian tumor): (adult stage, immunohistochemistry) PMID:1737618; (oogenesis, immunohistochemistry) PMID:1737618
- bam (bag of marbles): (oogenesis, RNA in situ) PMID:2279698; (oogenesis, in situ reporter) PMID:25647097; 4 more

Further genes annotated to more specific terms (4):
c(2)M, c(3)G, egl, solo
